peptidoglycan transport (GO:0015835)
Homo sapiens, miEAA, GO Annotations indirect mature

microRNAs (18):
hsa-miR-5699-3p, hsa-miR-640, hsa-miR-124-3p, hsa-miR-3934-5p, hsa-miR-6821-3p, hsa-miR-125a-3p, hsa-miR-186-5p, hsa-miR-151a-5p, hsa-miR-6787-3p, hsa-miR-4668-3p, hsa-miR-4421, hsa-miR-122-5p, hsa-miR-6790-3p, hsa-miR-548c-3p, hsa-miR-378a-5p, hsa-miR-302d-5p, hsa-miR-302b-5p, hsa-miR-764
